# IRF6 (interferon regulatory factor 6)

Organism: Homo sapiens
Source: DoRothEA, low-confidence levels D and E
Confidence scale: A (highest, curated) to E (lowest, predicted from motifs or co-expression)

Confidence E, positive mode of regulation (530):
TSTD1, MICAL2, ST14, CCDC88C, EPHA1, PRRG2, MYO1D, N4BP1, CASZ1, MAB21L4, CD2AP, DSP, MAL2, STX19, RCAN3, PIGN, LIPH, ADTRP, MLF1, RAB25, SERPINB7, LNX2, ZNF750, CORO2A, TSPAN8,
DHCR24, GPRC5C, JUP, ESRP1, TMEM171, SHROOM2, SORBS2, RCOR1, LRBA, IQANK1, BSPRY, OCA2, ERBB2, ATP2A3, PDZK1IP1, CELSR1, NPNT, SOWAHB, ST6GALNAC1, LMO7, NR1H4, ANKRD22, SYNE2, MYO5C, PRSS12,
CD24, LNX1, TJP3, VSNL1, MYH14, MYO5B, TUFT1, DSG2, DUOXA1, SPTSSB, EPB41L4B, MYCL, CD99L2, EPS8L2, WWTR1, ARHGAP27, NUDT19, HES2, STYK1, BARX2, CTSV, IGSF9, GCSAM, STRBP, SDC1,
ABTB3, BICDL2, SACK1B, MAP7, MINK1, TBC1D2, CLCN3, ELL3, DSG3, MINDY1, ESPN, SLC9A7, NHERF1, RAB11FIP1, RASSF6, SLC22A23, SMPDL3B, PRSS22, EPB41, GALNT5, MPZL2, LAD1, DSC3, MYH11, OCLN,
C1orf74, KRT15, CLDN8, PLS1, IFNLR1, TSPAN1, TMEM63B, CHP1, MCM4, TTC39A, MANSC1, PAX9, SOX9, FGFR3, GLTP, ACADM, TP73, EZR, TET3, DQX1, RAB11FIP4, INPP5J, POU2F3, PROM2, PKDCC,
GYPC, NUP62CL, ITGA8, JAG1, PPP1R13B, NHSL3, CMAS, SGPP2, SPINT2, TMPRSS4, TPD52, SYT13, TMEM37, RYR2, MPZL3, SLC6A14, ARHGEF35, SLC12A8, TTLL12, CRAMP1, POF1B, CXADR, TMEM184A, BRI3BP, PPP1R14C,
CMTM4, PTK6, DENND1C, FOXA1, B3GNT8, IL22RA1, NECTIN4, TRAF4, NDFIP2, VAMP8, CTNND1, SLC27A2, RAPGEFL1, MRAS, KDF1, FUT6, PHLDA2, FRK, NEDD4L, SLC4A4, TMEM102, ESRP2, LIMK2, EFNA3, DST,
ADORA2B, SACK1G, PSD4, RETSAT, LGR6, RPS6KA1, COMTD1, PLEKHA5, ITGB6, FAM167A, CRB3, KLC3, PCLO, PPL, HMGA1, TMPRSS13, CDH1, TGFA, DDR1, CNNM4, CCDC69, TP63, PLEKHG6, PPP1R13L, EDARADD,
CAMSAP3, DSC2, F11R, MYL9, RNF128, VAV3, NGEF, CAPN13, ANO9, KIF13B, RNF141, S100A14, KLF5, TMEM45B, MGST2, CDKN2A, TRIM29, IL17RE, SERPINB5, SLC2A1, GJB3, PPP2R2C, MLPH, PIP5K1B, ZFHX4,
SDHA, EML2, ARL14, EXPH5, SCNN1A, CARMIL1, CCDC6, CLDN4, ENSA, EPN3, C1orf226, DNAJC22, EPS8L1, TCF20, PKP2, LLGL2, HOMER2, ARF6, ELMO3, PGAP4, PLEK2, ZBTB7C, WNK2, ERMP1, MET,
CKMT1A, SACK1F, PATJ, GRID2IP, MBNL3, PARD6B, DUSP7, PAK6, TMEM87A, RREB1, CYP2J2, LARGE2, ARFGEF3, LAMB3, VDR, ZNF296, SH2D4A, DUOX1, P2RY2, TMEM238, ERBB3, STXBP2, B4GALNT3, CCDC120, ANKEF1,
MARK2, IRX5, RAB34, SERINC5, CALML5, ABHD11, F2RL1, FERMT1, GSTO2, STAP2, TFAP2C, FAAH2, CSDC2, OSBPL3, TFCP2L1, MCU, S100A2, CDC50B, CGN, NTN1, WFDC2, SPRING1, TOM1L1, TNK1, CDCP1,
TMC5, MACC1, MYO6, SH2D3A, CEACAM1, FZD10, MARVELD2, SYTL1, BMX, PKP3, RASSF10, MAPK13, C1orf216, LYPD6B, NUAK2, FAM131C, TSPAN6, ADGRV1, EFNA4, DEFB1, HSD17B8, KRT5, KIAA1671, RAB3IP, PARVB,
ARHGEF38, ADK, C1orf210, RBM47, GABRP, IGSF3, UNC5B, LPAR3, SLC44A4, GGT6, LAMC2, ELF3, TTC22, SHTN1, RASAL1, CHST9, CES2, STAC2, ROM1, DENND2D, CLDN3, LSR, ATP1B1, LPAR5, B3GNT3,
RHPN2, SDR16C5, BNC2, FEZ1, TACSTD2, SELENOP, SHROOM3, BICD2, KRT19, PRSS8, GJB4, ZNF440, GALNT3, SFN, ELAPOR1, FRRS1, DLG3, SACK1H, TMPRSS3, ARHGEF5, SPAG1, INAVA, DOK4, CEACAM6, ARHGEF16,
PRR15L, CYP2C18, KRT18, ANXA4, GRAMD1C, BIK, XDH, ABHD17C, MREG, IRX2, KDM5B, CLDN1, HSPA4L, FBXO34, AP1M2, ARHGEF17, LIMS2, CLDN7, DEGS2, B3GNT5, HAS3, AQP3, KCNK1, SPINT1, SDCBP2,
PRKCZ, FAM110A, SLC37A1, SRI, SH3YL1, CD164L2, CHMP4C, ATP8B1, CA12, CDC42BPG, BCL10, PTPN3, PDCD4, FZD4, BAIAP2L1, TMEM41A, USP43, HMGCL, RORC, HOOK1, PERP, GPRIN2, ICA1, FAM135A, COBL,
PRRG4, MYO10, HMGCR, CAPN5, RAP1GAP, RASSF7, TMPRSS2, CBLC, PKIB, PLPP2, DOP1B, GRB7, SRD5A3, SOWAHA, ANKRD18A, FAM110C, C1orf116, SERINC2, EPCAM, FHIP1A, ATP1A1, ZDHHC13, BCL7A, RIPK4, ANXA8L1,
ILDR1, FXYD3, GRHL1, FA2H, SAMD12, C6orf132, MARVELD3, KCNMB1, PIK3C2G, GRHL2, FGFBP1, SH3RF2, EHF, DTNB, KRTCAP3, OCIAD2, RASEF, CMTM8, CCL28, COL17A1, HSD17B2, ZCCHC24, TENT5B, C19orf33, PDE1B,
SSTR1, LYPD3, KRT8, SLC35F2, IRX4, ARHGAP32, NIPAL2, DLX3, LMTK2, SCNN1G, NEBL, SLC16A5, NDRG1, KRT14, KIF12, PARM1, LRATD1, SH3BP1, REEP6, FAM3B, ELOVL7, NECTIN1, OVOL1, C3orf52, THSD4,
CRYBG2, FERMT2, PRSS16, MAP3K9, SH3BGRL2, MATCAP2, CKMT1B, TMEM125, CRYBG1, CD9, CDS1, PKN1, OVOL2, TTC9, CLDN23, AQP4, WWC1, CNKSR1, CADM4, RNF43, TMC4, MST1R, PTPRR, NIPAL1, CLDN10,
ELN, GSKIP, ANXA8, TMBIM6, RHOV
